# epithelial cell maturation involved in salivary gland development

Organism: Rattus norvegicus
Source: Gene Ontology annotations
Aspect: biological process
Evidence codes: ISO sequence orthology

The developmental process, independent of morphogenetic (shape) change, that is required for an epithelial cell of the salivary gland to attain its fully functional state.

Genes annotated directly (1):
- Xbp1 (X-box binding protein 1): acts upstream of or within, ISO

Identifier: GO:0060691
Parent terms: is a epithelial cell maturation; part of epithelial cell differentiation involved in salivary gland development
